Transcription factor: ZNF98 (zinc finger protein 98)
Species: Homo sapiens
Database: ChEA3 tissue library, adipose
Content: genes co-expressed with the factor in samples of this tissue

Co-expressed genes (300):
FOXA2 ESRP2 CTNND2 SUSD4 ESRP1 FGFR3 CLDN3 MAT1A MATN4 RAP1GAP CDC42BPG RAB25 GRHL2 BSPRY MYLK2 C1orf116 EPCAM TACSTD2 SLC35F3 KDF1 LLGL2 ILDR1 GRB7 RAB17 RP11-709P2.1
CD24 RBPJL TMPRSS2 GJB1 CRYBA2 TMED11P VTCN1 OVOL2 CFTR SFRP5 MFSD6L EHF CLDN10 PNLIPRP1 CELA2A GATM AMY2A BICDL2 SPINK1 PRSS2 CLPS REG1A REG1B CELA3A INS
CTRB1 PRSS1 GP2 CELA3B CTRB2 PNLIPRP2 REG3G SERPINI2 ELMO3 IL22RA1 PLA2G1B PNLIP SYCN RP11-331F4.4 REG1CP PRSS3P2 SST CUZD1 CPA1 GCG AQP12B PDIA2 CEL BHLHA15 AQP12A
HPN SERPINA4 OLFM4 CTRC CELA2B CPA2 SLC39A5 CELP KLK1 GUCA1C GNMT GLS2 AQP8 KIRREL2 CPB1 FOXA3 PTF1A PRSS3P5 IAPP PPY ALDOB AKR7A3 KIF12 TMEM125 LEFTY1
GSTA2 CASR FAAH2 SLC30A2 GOLT1A PRR15L FGL1 NR0B2 SERPINA3 PRSS8 TRPV6 CHGA CLDN4 G6PC2 LARGE2 HEPACAM2 KCNK16 RORC CAMK2N2 CAMSAP3 NKX6-1 DPEP1 CTRL MNX1 CRB3
CFC1 PRSS3P1 NEURL3 EMID1 PROM1 AMBP HNF4G CHRM3 BRSK2 HGD TMEM52 AP1M2 PAIP2B RP11-569D9.5 EPN3 FAM3B SYT6 PRSS16 RP11-407N17.3 ITIH4 KCNJ16 SLC17A4 ELAPOR1 ALB ARHGDIG
WNK2 AC068831.17 SCGB2A1 ELF3 ERICH5 RP11-468N14.5 GLP1R RHOV ERO1B ANKRD22 FXYD2 NPHS1 RBP1 DLG3 SLC30A8 TM4SF4 PRODH2 KRTCAP3 LAD1 SPSB4 GC SMIM22 RP11-680E19.2 EDN3 SPINT1
CBLC MUC15 NRTN CDX2 SPTBN2 SLC43A1 REG3A FHIP1A SERPINA6 TMED6 TECPR1 HABP2 SLC44A3 AC243734.1 EPO REG4 CTD-2179L22.1 GSTA7P SLC34A2 C1orf210 WWC1 HEYL HSP90B2P RP13-1056D16.2 F11
THAP12P6 AC083862.6 DNAH12 ABCC8 KIF1A KCNH2 CBX3P5 RP5-934G17.6 TPRN AC111200.7 RP11-153M7.1 CLUHP6 IMPDH1P11 PGAM1P2 AC008265.2 PNPT1P1 RP11-328C8.2 RP5-972B16.2 GMCL2 TUBG1P RP11-42O15.2 NKX2-1 AL138479.3 TMEM238 RP11-129H15.4
RP1-3E10.2 CTD-2347I17.1 XBP1 B3GAT3P1 RP11-361A23.3 GYG1P3 RP11-385M4.2 AC017081.2 ZFYVE9P1 DNAI1 UBE2WP1 GBP6 SCML2P1 CDC42P1 OLA1P1 SLC31A1P1 PLEKHB1 PTMAP8 GOLM2P1 RP13-88F20.1 ABCF2P1 ARL2BPP2 RP11-90H3.1 CCKAR CHTF8P1
CCNQP1 HSPE1P9 RP4-580O19.2 CTC-235G5.2 TUBB4BP2 ST13P18 SEPTIN7P7 RP11-172C16.4 RP11-956A19.1 SLC8A2 HNRNPMP1 LAPTM4BP2 EIF3LP3 RP1-319M7.2 TRIM50 RP1-192P9.1 VTI1BP3 WNT3A RP5-854E16.2 SEC14L3 AHCYP7 ASS1P6 RP11-775J23.2 RP11-267N12.2 RP11-759L5.2
ANP32AP1 RP13-75G22.1 RP11-603K19.1 YWHAQP7 NECAP1P1 SNX6P1 KCNJ11 CDC50B CTC-448F2.3 RP11-1394O16.1 PFN1P1 KRT18P43 CYCSP48 RP11-18B16.1 IGBP1P4 HNF1A R3HDM2P2 SUMO1P1 BRWD1P1 KRT8 RPL10L SFTA3 RP5-836E8.1 AC125238.2 BTF3L4P1
